Organism: Homo sapiens
Source: Enrichr library DisGeNET
Set type: genes associated with a disease
Resource: https://www.disgenet.org

Genes (33):
- EGR1 (early growth response 1)
- ANGPT4 (angiopoietin 4)
- MIR29C (microRNA 29c)
- IL1B (interleukin 1 beta)
- NFKB1 (nuclear factor kappa B subunit 1)
- AGTR2 (angiotensin II receptor type 2)
- RGCC (regulator of cell cycle)
- LINC00963 (long independently transcribed non-coding RNA 963)
- AGT (angiotensinogen)
- SERPINE1 (serpin family E member 1)
- ADORA2A (adenosine A2a receptor)
- IL1A (interleukin 1 alpha)
- BMI1 (BMI1 proto-oncogene, polycomb ring finger)
- BMP2 (bone morphogenetic protein 2)
- CXCL8 (C-X-C motif chemokine ligand 8)
- KL (klotho)
- IL6 (interleukin 6)
- TGFB1 (transforming growth factor beta 1)
- VEGFA (vascular endothelial growth factor A)
- SLC22A3 (solute carrier family 22 member 3)
- PRSS55 (serine protease 55)
- PDGFA (platelet derived growth factor subunit A)
- SMN2 (survival of motor neuron 2, centromeric)
- THBS1 (thrombospondin 1)
- CRISP2 (cysteine rich secretory protein 2)
- SPZ1 (spermatogenic leucine zipper 1)
- HGF (hepatocyte growth factor)
- COMMD3-BMI1 (COMMD3-BMI1 readthrough)
- MIR21 (microRNA 21)
- SMN1 (survival of motor neuron 1, telomeric)
- TBX1 (T-box transcription factor 1)
- ILK (integrin linked kinase)
- TPSD1 (tryptase delta 1)

Set: Renal interstitial fibrosis
